Factor: Sap130 (Sin3A associated protein 130)
Species: Mus musculus
Database: ChIP-Atlas target genes
Method: ChIP-seq peaks within 1 kb of the transcription start site, averaged over public experiments; at most 1,000 genes are listed

Genes ranked by mean peak score (1000):
Trmt61a, Ccnb2, Bub1, Nucleolin, Tas1r1, Nol9, Nol12, Ltv1, Mettl1, Eef1akmt3, Utp20, Rrp12, Crebrf, Wdr4, Psme3, Mdn1, Thg1l, Hspa12a, Eno4, Cct2, Immt, Eef1e1, Nr1d2, Dyrk1b, C1qbp,
BC048403, Slc25a26, Pms2, Aimp2, Tma16, Vac14, Espl1, Fbxo5, Scfd2, Urb1, Ap5z1, Gle1, Utp25, Ddx21, Polr3d, Llph, Heatr1, Dhx33, Ppan, Kif18b, Ccne2, Kif11, Rpsa, Pprc1, Adh5,
Zfp869, Rrs1, Pigw, Myo19, Marchf8, Wdr62, Naa25, Rcc1l, Lca5l, Gar1, Hjurp, A730008H23Rik, Sec31a, Mcph1, Sdad1, H3c15, H3c14, Ccnb1, Mtfr2, Btaf1, Cep162, Polr1b, Crnkl1, Cfap61, Adpgk,
Kpna2, Vps33a, Znhit6, Elac2, Ubfd1, Ears2, Mecr, Bax, Pyroxd1, Aurkb, Nme2, Ttf1, Rcl1, Sgo2a, Zfpl1, Cdca5, Kif15, 1110059G10Rik, Heatr3, Timm13, Rmi2, Kti12, Tsr3, Gnptg, Gatad2a,
Trmt2a, Ranbp1, Ppp1r16a, Hsp90ab1, Hspa9, Ttk, Mafk, Med20, Gm20517, Bysl, Iqgap3, Taf4b, Wee1, Pcnt, Nop2, E2f8, Kctd9, Cdca2, E2f1, Pwp2, Clptm1l, Fbl, Tcp11l2, Topbp1, Lamp1,
Pomt2, Gstz1, Nek2, Ebna1bp2, Cfap57, Cops3, Ndufv1, Srd5a1, Nsun2, Tfip11, Rplp1, Wdr81, Rps19, Hrob, Ube2c, Thbs3, Mtx1, Aen, Ddx18, Pou2f1, Cenpe, Eri3, Ect2, Pibf1, Dis3,
Ap1m1, Pemt, Scap, Mybbp1a, Mcm3, Larp4, Atad3a, Knop1, Iqck, Bloc1s1, Rcc1, Clcn7, Scamp4, Adat3, E2f2, Odc1, Hgs, Arl16, Usp36, Dpp9, Wdr36, Adrm1, Thada, Cenpf, Pbrm1,
Usp19, Wdr77, Atp5pb, 9130401M01Rik, Mrpl23, Gtse1, Slc35b2, Med18, Hsp90aa1, Cluh, Ino80, Mfsd1, Tigd5, Nagpa, Mettl2, Eef1d, Pofut2, Cdk1, Fbxw9, Anln, Matcap2, Smyd5, Shmt1, Kif17, Bard1,
Tbrg4, Ddx27, Ulk4, Srm, Gns, Snrpa, BC024978, Npm1, G3bp1, E2f4, Mtch1, Anapc10, Abce1, Rae1, Cse1l, Amdhd2, Srp9, Synj1, Eif3e, Dnaaf10, Pno1, Zhx3, Smarcc1, Parpbp, Nup37,
Abcf1, Thap12, Gpatch4, Pbk, Ift81, Lactb, Pgs1, Ankrd54, Pdia5, Trmt6, Mcm8, Exosc6, Abhd17a, Prkar1b, Dnaaf5, Dhx16, Ccna2, Cep126, Slc61a1, Tfb2m, Cnst, Mettl13, Jpt2, Fam76a, Dynll1,
Zbtb17, Sft2d3, Cep135, Wdr5, Nop9, Dhrs1, Cdca8, Airim, Selenos, Scyl3, Knl1, Ifrd2, Denr, Afg2a, Nudt6, Dhps, Pgam5, Rnf166, Ctu2, Pinx1, Lmbr1l, Ube2f, Rundc1, Ptges3l, Slf2,
Sirt7, Haspin, Cyth2, Rrp9, Parp3, Gcn1, Pwp1, Atp6v0e, Wdr46, Txn2, Pfdn6, Zc3h8, Mien1, Nufip1, Gpalpp1, Cmc2, Cenpn, BC004004, Sp4, Secisbp2, Zfp507, Twf1, Trnt1, Atp6v1c1, Recql,
Mrpl12, Golt1b, Insig1, Enkd1, 4933405L10Rik, Vars1, Usp4, D17H6S56E-5, Anapc15, Nfatc2ip, Prr3, Gnl1, Cpeb4, Nme1, Nr1h2, Hsf1, Dnaja1, Bop1, Ddx55, Hgh1, Nfx1, Prkab2, Inip, Alg1, Tmem97,
Taf1a, Tpx2, Stard7, Rpf2, Nop58, Mrm1, Mms22l, Rangap1, Zdhhc24, Esco2, Actn3, Klhl18, Kif9, Pts, Nol8, Cenpp, Diaph3, Rrp7a, Nol10, Trim37, Tmem129, Tacc3, Rps23, Kdm4b, Psen1,
Exosc2, Pdss1, Farsa, Spice1, Ipo7, Neu1, Rer1, Morn1, Klf11, Rtf2, Ccdc86, Wdr74, Rrm2, Yrdc, Txnl4a, Naa12, 1110065P20Rik, Qsox2, Ddx20, Tubgcp6, Spc25, Trip13, Nrbp1, Brd9, Slc12a9,
Tor1a, Nudc, Ddx56, Trmo, Rplp0, Mthfd2, Mcm10, Rnf44, Qtrt1, Atf6b, Anapc5, Tsr1, Tecpr2, Sgsm2, Cinp, Selenoo, Rpl22, Kat2a, Timm10, Ctdp1, Ubxn11, Tmem248, Lrrc8a, Sgf29, Caap1,
Otulin, Mak16, Rbm38, Bloc1s4, Pold3, Cfdp1, Snrpe, Dscc1, Nup93, Eprs1, Eri1, Xrn2, Clns1a, Cenpw, Syf2, Atr, 1700065D16Rik, Tbcel, Nolc1, Atf4, Zfp101, Dus4l, Dop1a, Cog5, Cyc1,
Timm9, Alg8, 2700049A03Rik, Tctn2, Phc2, Ifrd1, Baz1b, Ywhab, Ska1, Uggt1, Ankfy1, Trmt10c, Mks1, Eif2s2, Ap3m1, Adk, Oxld1, Hinfp, Ccdc137, Psmd7, Ppih, D8Ertd738e, E2f5, Ckap2l, Prc1,
Hsph1, Birc5, Oxnad1, Lonp1, Dus3l, Dph3, Catsperd, Zfp593, Rpl12, Lrsam1, Tra2b, Golga5, Pdpr, Tex10, Rsl24d1, Oaz1, Pitpnm2, Ncapg, Dhx40, Ap1ar, Dffb, Cep104, Cacybp, Ttll4, Clspn,
Dnm2, Depdc1b, Ubc, Srp72, Dazap2, Plaa, Ilf3, Coq10b, Tef, Slc35e1, Lrrc59, Inpp4a, Cep131, Atp6v1e1, Hacd3, Rps10, Pus7, Sppl2b, Rab5if, Lsm7, Gpam, Mtfmt, Fpgs, Utp4, Srgap2,
Fam72a, Derpc, Chtf8, Gga2, Diablo, Chlsn, Taf1d, Bkgd, Snu13, Cnpy3, Washc1, Sumf1, Sun2, Ppfia1, Atp5mc1, Sec61a1, Fancd2, Emc3, Clta, Ccng2, Tfrc, Kif2c, Frat2, Trim35, Tmem201,
Ppig, Map3k3, Dmwd, Sptan1, Gnpat, Ankrd42, Fsaf1, Tatdn3, Nsl1, Calr, Ankle1, Lsm2, Ipo4, Serf2, Aspm, Maco1, Clptm1, Slc5a3, Slc36a1, Mrps6, Cops7a, Vps35, Orc6, Nat10, Ddx24,
Nadk, Dsn1, Zpr1, Tbc1d13, Zmynd19, Nle1, Hyou1, Cdk9, Tbc1d17, Serinc3, Akt1s1, Whr1, Dxo, Gfod2, Trap1, Ostm1, Mcm7, Ap4m1, Nvl, Lamtor3, Gmfb, Cmtr2, Ttpal, Rpl32, Clint1,
Sart1, Ergic1, Cox5b, Setd6, Polr3e, Ndufaf7, Ints7, Dtl, Cebpz, Khsrp, Gtpbp4, Phb2, Emg1, Vstm2l, Tatdn2, Rad51, Psph, Cct6a, Dnajb9, Casc3, Tmem250, Siah1b, Lman2, Axin1, Cenph,
Sharpin, Maf1, Erlin1, Cdca4, Fancg, Elmod2, Uhrf1, Pkmyt1, Zzz3, Rps20, Spata2, Rnf114, Ppp1ca, Mcm6, Spg21, Vps26a, Vps11, Dlgap4, Ip6k1, Chuk, Rpl19, Nup107, 2310061I04Rik, Nup35, Nbas,
Slc68a2, Cdr2, Usp16, Ndel1, Usp14, Rbm19, Mea1, Klhdc3, Tmem203, Rpl14, Ndor1, Zbed4, Vps29, Tctn1, Srsf7, Srpk1, Rad9b, Pptc7, Dennd6a, Bcas3, Akap1, Uba5, Scyl1, Mlst8, Dgkd,
Acad11, Klhl24, 2410002F23Rik, H3c3, Ruvbl1, Celsr3, Psma3, Bltp2, Clba1, Cenpm, Upf1, Trp53inp1, Slc25a38, Sap130, Map2k2, H13, Ddx41, Prpf4b, Cdk5rap3, Nasp, Ung, Rpl38, Ddx11, Zfp653, Slc11a2,
Slc72a1, Tubb4b, Naxd, Trub1, Snx5, Mgme1, Kif3b, Gosr2, Fbxw8, Tomm40, Rab7, Pdap1, Bud31, Zbtb49, Mis18bp1, Lyar, Crk, Nomo1, Dync1h1, Slc38a10, Sft2d1, Cabin1, Atrn, Rsl1d1, Rpl27a,
Spata33, Lrch4, Csrnp2, Chmp1a, Ap2a1, Dyrk3, Taf10, Ldlrad3, Arih2, Yipf4, Tcof1, Timeless, Mat2a, Eif4e2, Eea1, Ociad1, Mapkap1, Erlin2, Ssu72, Hspe1, Hspd1, Nob1, Wdhd1, Socs4, Rab3gap2,
Ppp5c, Washc4, Utp23, Rtel1, Otud3, Capn7, Plbd2, Cog3, Chmp4b, Tom1, Ptdss2, Cherp, Capn10, Selenoh, Akap11, Zfp316, Cep55, Plcg1, Phrf1, Osbpl2, Ccdc57, Ogdh, Gtf3c4, Fam174a, Ddx31,
Ulk1, Tbc1d15, Scrib, Smarcb1, Mul1, Fbxo8, Cep44, Cacfd1, Noc2l, Metap1d, Ercc6l2, Ythdf1, Tmem11, Odf2, Ift57, Bcdin3d, Taf5, Slc25a46, Nudt2, Kif24, Grk6, Endog, B230219D22Rik, Sptlc1, Nrbf2,
Mri1, Rpusd2, Lsm1, Bag4, Urgcp, Rnf14, Ccnf, Tysnd1, Pmpca, Entr1, Dhx37, Sort1, Secisbp2l, Ppp1r7, Pask, Dusp12, Ttbk2, Traf4, Rap2a, Polr3h, Ddx50, Rccd1, Myo9b, Haus8, Gpatch3,
Zfp384, Tsnax, Snx8, Rps5, Lsm14b, Ergic3, Ddi2, Atp6v0a2, 6430550D23Rik, Eif3b, Cmss1, Afg3l2, Ubox5, Lztfl1, Fastkd5, Dag1, Tomt, Lamtor1, Nup214, Naa35, Idh3a, Asb7, Pih1d2, Nkapd1, Mxd1,
Ipo5, Dtnbp1, Dolpp1, Timmdc1, Pdf, Cyb5r4, Hspa5, Coq9, Ciapin1, 4833439L19Rik, Wdr73, Hps3, Lipt2, Krit1, Dimt1, Ankib1, Ubqln1, Rpl10a, Noc4l, Lrrc47, Ddx51, Cep192, Xpr1, Tango6, Chmp6,
Ndufaf4, 2310057M21Rik, Zbtb40, Phf20l1, Dgcr8, Polr3b, Senp5, Wdr43, Washc5, Pak2, Nsmce2, Asb6, Pdp1, Aunip, Zdhhc16, Utp18, Sub1, Mbtd1, Got2, Exosc1, Wdr25, Wars1, Vti1b, Chmp1b, Ube2j2,
Rad18, Evl, Azin1, Tbccd1, Srcap, Shcbp1, Fitm2, Dnajb11, Traip, Slc35h1, Ccz1, Sqle, Pitpna, Noc3l, Mbd3, Eif3j2, Eif3j1, Arhgap11a, 1700030J22Rik, Banp, Mfap3, Mars2, Khdc4, Fam114a2, Dync1li1,
Zc3h18, Dnajb12, Zfp568, Twnk, Sepsecs, Rpn2, Mrpl43, Mroh8, Dvl1, Cdc23, Arhgap19, Rnf214, Pdrg1, Pcsk7, Gmnn, C2cd2l, Hmgcr, Spg7, Mthfr, Mcoln1, Clcn6, Slc20a1, Rragc, Rhbdd2, Akap8,
Rab40c, Cep43, Aldoa, Aspscr1, Cmtr1, Rtf1, Natd1, Virma, Tmem43, Ramac, Pheta1, Nprl2, Lmtk2, Cyb561d2, Chchd4, Zdhhc3, Exosc7, Ptpn11, Dcaf7, Sumo2, Pdia3, Eml4, Catsper2, Copb1, Spdl1,
Jmy, Akr1b1, Zfand2a, Eif3l, Camsap1, Pip4k2c, Mccc1, Fxr2, Cenps, Adsl, Rpa2, Lamtor5, Ntaq1, Qars1, Fnip1, Strap, Ppp2r1b, Ppia, Gpn2, Neurl2, Ctsa, Cdc20, Tpst2, Snx4, Snapc5,
Riok3, Prpf38a, Orc1, Tmem120b, Susd6, Rplp2, Prmt3, Colgalt1, Atp13a1, Lmln, Gabarapl2, Snrpf, Gemin4, Dbil5, Rbm22, Sprtn, Mlxip, Exoc8, Agtpbp1, Ypel2, Nfatc3, Tax1bp1, Jpt1, Atp6v1h, Nt5c
